# GOBP_RESPONSE_TO_PHORBOL_13_ACETATE_12_MYRISTATE

Organism: Mus musculus
Source: MSigDB 2026.2.Mm, GO biological process

response to phorbol 13-acetate 12-myristate

Members (19):
- Prkca (protein kinase C, alpha)
- Grip1 (glutamate receptor interacting protein 1)
- Fos (Fos proto-oncogene, AP-1 transcription factor subunit)
- Map4k1 (mitogen-activated protein kinase kinase kinase kinase 1)
- Pick1 (protein interacting with C kinase 1)
- Pld2 (phospholipase D2)
- Rplp0 (ribosomal protein lateral stalk subunit P0)
- Sphk2 (sphingosine kinase 2)
- Cacna1b (calcium channel, voltage-dependent, N type, alpha 1B subunit)
- Prkd1 (protein kinase D1)
- Inhbb (inhibin beta-B)
- Adam15 (ADAM metallopeptidase domain 15)
- Cyba (cytochrome b-245, alpha polypeptide)
- Cdk4 (cyclin dependent kinase 4)
- Pck1 (phosphoenolpyruvate carboxykinase 1, cytosolic)
- Btg2 (BTG anti-proliferation factor 2)
- Anxa7 (annexin A7)
- Gria2 (glutamate receptor, ionotropic, AMPA2 (alpha 2))
- Fbp1 (fructose bisphosphatase 1)

Exact source: GO:1904627
